congenital myopathy 18
Homo sapiens, GenCC gene-disease validity submissions

Identifier: MONDO:0859514

Genes (1):
- CACNA1S (calcium voltage-gated channel subunit alpha1 S): strong (autosomal recessive, Labcorp Genetics (formerly Invitae)) PMID:26247046 PMID:28012042; strong (autosomal dominant, Labcorp Genetics (formerly Invitae)) PMID:28012042
